Gene list: punctate epithelial keratoconjunctivitis
Species: Homo sapiens
Database: Harmonizome dataset DISEASES Text-mining Gene-Disease Association Evidence Scores
Set type: disease
Association: gene-disease associations from automated text-mining of biomedical literature
Measurement: association by text-mining

Genes (14):
- SRCIN1 (SRC kinase signaling inhibitor 1)
- PRKACB (protein kinase cAMP-activated catalytic subunit beta)
- HLA-DRB1 (major histocompatibility complex, class II, DR beta 1)
- KCNAB2 (potassium voltage-gated channel subfamily A regulatory beta subunit 2)
- PRSS21 (serine protease 21)
- SLC6A1 (solute carrier family 6 member 1)
- IFNA2 (interferon alpha 2)
- NR0B1 (nuclear receptor subfamily 0 group B member 1)
- MLX (MAX dimerization protein MLX)
- TAT (tyrosine aminotransferase)
- CMA1 (chymase 1)
- TNC (tenascin C)
- CST3 (cystatin C)
- LYZ (lysozyme)
